Organism: Homo sapiens
Source: Rat Genome Database disease ontology annotations
Evidence codes: IAGP association of genotype and phenotype

Genes annotated directly (1):
- HNRNPC (heterogeneous nuclear ribonucleoprotein C): IAGP from ClinVar; IAGP from OMIM; IAGP from ClinVar PMID:25741868

Disease: autosomal dominant intellectual developmental disorder 74
An autosomal dominant intellectual developmental disorder characterized by global developmental delay, including delay of gross and fine motor skills and speech delay, and variable subtle dysmorphic facial features that has material basis in heterozygous mutation in the HNRNPC gene on chromosome 14q11.
Identifier: DOID:0061047
Synonyms: MRD74
Parent terms: is a autosomal dominant intellectual developmental disorder
